Gene set: KMS12BM
Species: Homo sapiens
Database: Harmonizome dataset Achilles Cell Line Gene Essentiality Profiles
Description: cell line derived from haematopoietic_and_lymphoid_tissue (Cancer Cell Line Encyclopedia)
Set type: cell line
Association: gene-cell line associations by sensitivity of cell line to gene knockdown
Measurement: relative cell proliferation

Increased fitness (296):
JAG2, IL7, RPS15A, CAPSL, CLEC2D, NSD2, NR6A1, ABCB1, COL13A1, CDK18, MC5R, SLC30A8, NOG, KCNA1, ALDOA, OCRL, LPAR2, RNF34, ZNF581, NAA38, TRAPPC8, ISY1-RAB43, HRAS, OR7E91P, CHERP,
ZFP62, H3C11, GNS, PDILT, MAT1A, EFEMP2, SAP30L, PSMA3, HMSD, ZNF420, UTRN, RUVBL1, ITGAM, PRKCI, CUTC, H2AC12, IL31RA, SPNS1, ARHGEF12, RPL6, CHID1, KDM3B, HTR7, SPATS2L, HARS1,
THRA, SLC12A1, GBX1, AKR1D1, GAB1, TNP1, RIOK1, HPCAL1, UBXN8, MYBBP1A, WDSUB1, PDSS1, ATP5PB, PIGR, PIK3CG, PNP, SNW1, CCND2, POLE, ZNF621, TRAF4, ISY1, COPA, IARS2, FLT3,
OAT, EPB41L1, IMPDH2, FCGR2A, RPL34, ZNF439, FAM131B, CDC5L, ILF2, IL17A, TXNRD1, COX6B2, KLHL9, CALML4, PADI3, TNFSF12, GVINP1, RMC1, PLA2R1, PUF60, SAG, RNF168, TCEAL1, KHDRBS1, CLEC7A,
POLDIP3, CDH5, TNFRSF10D, ARCN1, ZNF213, RRM1, IFT57, CDC40, CBX4, PMPCB, PRDM2, TOPBP1, EIF2S2, COPE, GNA13, AGAP3, ZNF780B, SMPD1, NDN, HSD17B14, EDF1, GTF2IRD1, ZSCAN4, CCNT2, KAT8,
TAS2R38, THBS3, CPB2, F2, ENAM, VPS11, RAX, AGPS, KIF13B, ALDH2, NDUFB2, ZBTB26, IGF2, UBQLNL, BRF2, TNFSF12-TNFSF13, ADCK5, PGM5, CASP7, KDM2A, ALDH1A1, GUCY2C, GALK2, PTEN, MTREX,
HHEX, EIF3G, CDS1, ADI1, RAB20, DHX8, PPM1G, CAMK1D, CRYAA, BIRC6, TAF1A, ATG4C, SLITRK4, GDF15, RNF181, EME1, PPRC1, EPRS1, LOC729739, CCDC146, STON1, DUS1L, SIRT2, CCNK, PTPRC,
ZNF358, POM121C, OR1B1, HSPD1, POT1, LTBR, CPA1, CAPZB, EIF3J, S100B, PEX3, CRYBB2, SPTLC2, ACTR3, RGR, RECQL4, ING2, PAX8, HERC1, VAPA, TRIM50, DCLRE1C, PRTN3, ATP5F1EP2, RPS3A,
CHEK2P2, ARHGEF3, VEZF1, KRAS, ERBB2, DEFB1, ANKRD49, FHIT, RASSF3, EMX1, EPCAM, SLAMF1, RANBP9, USP39, WBP11, KHDRBS2, HNMT, SLC71A2, CLNS1A, ZNF22, CNBP, RRAGA, TNFSF11, GLYCTK, NR1H3,
UPF1, PRSS2, AOC3, H3C7, NCOA4, NACA, EIF2B5, ATP6V1G2, NCAPD2, NUP160, ATP6V0C, FOXC1, ECE1, SLC26A3, AIFM1, PSMA1, NME7, STK32A, MS4A4A, NCAN, PRDX3, MSL2, NUP153, NFE2L2, PRKG2,
DPP4, SAMD4B, PNLIP, UBE2H, NTRK3, ATF7, DNM1L, PPA1, UBL3, NEK11, MMP24, TMED2, CLDN3, NEDD8, CHEK2, ZFYVE16, DSTYK, COX7A1, NPM1, TMEM130, MBD2, ZNF84, NACA4P, PRKY, RAB14,
MYBL1, NODAL, HLA-DRB1, DBH, PDF, RTRAF, ARPC2, PLOD2, SECISBP2L, POLR2K, LSM2, OAZ1, HPS6, USP30, SNTB1, H2BW2, GLYR1, ZNF217, PRKCE, UIMC1, UBL7

Decreased fitness (280):
TAF13, UVRAG, NRL, TAP2, TIGD6, RABIF, RWDD2A, IP6K3, GSDME, SBK1, TCF4, PARP14, ACAT1, IRF4, TRIM60, PDHA2, GARS1, OR8G5, ZNF707, PLK4, CCL25, MNX1, RFX2, MLLT1, MC3R,
ANXA1, SLCO1B1, CCL19, RGS16, CXCL1, KRT1, KCNN2, ZNF692, FRMPD2, DMAC2L, ACTL8, CETP, PGM1, CFLAR, BLOC1S1, HCAR1, SLK, MIF, PLPPR3, PPID, LRP11, P2RY10, IGF1R, GNA14, GNA11,
ABAT, ATM, BLOC1S1-RDH5, MS4A2, PDK2, RBBP7, MAD1L1, HIC1, MAPT, TOX2, LILRA3, PIGK, SLC6A16, SETBP1, PLA2G2E, ZNF611, GTF2A2, OPN4, PTCH1, U2AF1L4, RASGRP3, MID1, BCAR3, ZNF16, DNAJB12,
AP1S2, LAPTM4A, SNAPC1, IMPG2, LUZP4, ACVRL1, BMP2K, SIAE, NR2F6, ITPK1, HSPA4, SLAMF7, ZNF701, HLA-DQA1, LDLRAP1, ELAC1, TIMP3, SYNRG, ZNF775, RASD2, LIPH, SLC13A3, OR10R2, ZNF12, GALR2,
USP49, INSM2, PLA2G6, HNRNPA1L2, TGFA, IDH3B, CXCR1, IL2RA, PIK3R6, MCTP1, BCL2, TAF11, TRAIP, COX7B2, HNRNPH1, SLC25A23, CDK10, MPG, OR2G3, ADK, ASGR1, EIF2AK2, CPAP, DHTKD1, FRAT1,
TRIM31, THAP12, OTUD7A, PEX11B, FBXW11, PDE7A, STAT6, ZNF322P1, PIR-FIGF, LTB4R, SLC28A2, IFNA6, GNE, DDX17, YPEL2, SEC23B, CNOT7, PPIL4, GRIN2A, GJA4, MOCS2, KAT2B, ZNF613, NIN, ZNF708,
SLC34A1, MBNL1, ALG13, ARPC1B, OR2H1, PHF3, OR8S1, FXYD1, GRK5, KCNK4, ADAM12, SPSB1, LYPLA1, ARID1A, GLUD2, MAP4K2, ZBTB25, ELF5, TOPORS, EMSY, FREM1, PSKH2, ZNF100, GRIK3, CAPN5,
ACOT2, MORC1, SUCLG2, RHOT2, RNF112, CD96, RAB15, CASP5, UGCG, MGAT3, AGFG1, ESRRA, RBM15, AKT2, AKT1, GPR151, NME4, TMED3, NME1, PRR15L, RHBDL1, ACP6, CDH3, CLDN8, ZNF25,
PLXNA1, EFCAB11, HMGXB4, XIAP, COX6B1, PCDHB14, ADGRE2, POLR2C, TCF3, MON1B, HCRTR2, ZNF781, SLC6A7, SLC33A1, WNT9B, ZNF345, IFNA21, SPRED2, GLS, PIP4K2C, SLC10A3, ZNF860, PARP6, LOC100506859, ITGAL,
KLK11, RHBDD2, ECH1, HEY2, ZCCHC3, IFNA8, LIPE, FURIN, OR2S2, ZNF485, HSPA14, MTHFD2, MAPK14, SRSF2, IKBKG, HPCA, TWF2, PREPL, PHF1, SMPDL3A, TNFSF15, FARS2, SUB1, NCLN, PDE4DIP,
VSX2, PHOX2A, MTNR1B, RIMS3, PRSS35, BAZ2B, STX4, CARD14, ZNF43, PEX5, AMDHD1, ROCK2, MS4A7, DDHD2, GRM8, WIF1, EFHB, SPTAN1, ACSS1, PDE11A, OR2J2, TRIM62, SLC16A9, CLSTN2, GALNT6,
FAM3C, FAT4, ALS2CL, WDR90, GATA4
